tachycardia
Homo sapiens, Harmonizome dataset GWASdb SNP-Phenotype Associations

A rapid heartrate that exceeds the range of the normal resting heartrate for age. (Human Phenotype Ontology, HP_0001649)

Link: http://jjwanglab.org/gwasdb/gwasdb2/gwasdb2/go_trait/HP:0001649
Set type: phenotype
Association: gene-phenotype associations by manual GWAS curation
Measurement: genetic association by data aggregation from genome-wide association and other genetic association studies

Genes (259):
STX4, KAT8, BCL7C, STX1B, VKORC1, MYH6, SETD1A, KIAA1755, ITGAM, CD46, CCDC141, CYP2C9, SYT10, FADS1, KCNN3, PYCARD, FUS, FBXL19, HCN4, BCKDK, ZFHX3, ITGAX, RNF40, SYNE2, CHRM2,
NKX2-5, SRCAP, CAV1, CYP2C18, CEP85L, PRR14, AOPEP, CYP2C19, ITGAL, CYP4F2, FNDC3B, RFX4, CPNE8, CYP2C8, TFPI, RBFOX1, FAM149B1, WNT8A, PDE11A, TBX5, CES1, MTHFR, CPNE5, TMEM135, PADI3,
SLC35F1, ACTN4, ARHGAP24, SCN10A, CNTN5, GIGYF1, OSBP2, GCH1, KCNMA1, LNPK, CLCNKA, LRRC63, SERPINI1, DCP1A, SMAD3, TMEM132D, DAB2IP, FABP7, CA10, EFNA5, ARRB1, PRKG1, PITX2, MAPK1, ZNF385D,
ST8SIA2, DOCK4, HPX, ITPR2, MAGI1, CHD6, CMYA5, KIAA1549L, PIEZO2, CTNNA2, NRG1, IL12B, ELAVL2, TP73, WDR86, LGALS4, CNPY3, LDAH, RASGRF1, ARHGEF3, NCEH1, TK1, PTK2, MYH11, MAP2,
ANKRD33B, CDH4, MBD5, ZFPM2, SLC2A4, CACNA1C, PARP12, VWA3B, GALNT17, EBF1, SLC38A8, CSMD1, RALYL, TENM4, ELANE, PRKCH, HS3ST4, P2RX7, MCPH1, APOA2, LAMA1, DRD2, KLHL21, MTPN, GABRR1,
SEC31B, KLHL1, ALK, TCF21, TGFB2, KCNQ1, LINGO2, TMEM87B, ITGA1, NCOA1, MAP3K5, CACNB2, PPP2R2B, ITGA9, SERPINB11, HSD17B12, CYFIP2, RAB40C, EML6, ACTA2, SGCZ, ALG9, TCF7L1, NKAIN2, PIGQ,
SSUH2, LAMB1, PPM1H, FAS, TMEM232, RNLS, ANTXR1, ZNF516, TNFRSF10D, AGPAT5, CLMN, CPQ, NCALD, TRIM67, OPCML, DLG2, GRM5, VAV3, ACYP2, TRPM5, FAXC, PIP5K1B, SULT2A1, TUBA8, CHKB,
ATP1A2, IDE, BTK, SDHB, SDHA, SPEG, ADORA3, SPEN-AS1, NPPA, CRYAB, GJA5, FGG, CENPO, TAFA2, TRAF1, ABL2, DLGAP5, VPS13B, IL1RAP, NACA, PRPF3, NCKIPSD, CDKN1A, LGR5, NLRP12,
TBC1D1, RYR2, BCL2, SORCS1, COPS5, TGFBR3, KCTD10, PCSK6, STARD3NL, ADGRV1, ACER3, RNF157, SERPINA2, CLCN6, IP6K2, MMS19, MYOCD, IL6R, BRINP3, PMVK, LIPA, ADRB3, SLC2A10, UPB1, BAZ1B,
CDKN2B-AS1, GHSR, KCNH8, GAS7, PLXNA4, MSI1, CPA6, ACSM1, HIF1A, CSF3R, IGSF21, PPP4C, APOB, TERF1, PCSK5, LPAR1, GABRA4, NAE1, RUNX1, MSH3, CABIN1, TRIM55, IKBKB, DEPTOR, NUCB2,
COL4A1, SLC25A20, PDE8A, TTN, FOXO1, ABCB1, CPS1, TNFRSF9, GNAI1
